nucleoside catabolic process
Homo sapiens, Harmonizome dataset GO Biological Process Annotations 2015

The chemical reactions and pathways resulting in the breakdown of any one of a family of organic molecules consisting of a purine or pyrimidine base covalently bonded to a sugar ribose (a ribonucleoside) or deoxyribose (a deoxyribonucleoside). (Gene Ontology, GO_0009164)

Link: http://amigo.geneontology.org/amigo/term/GO:0009164
Set type: biological process

Genes (36):
ADA, ADA2, AGXT2, AHCY, AICDA, AMPD3, APOBEC1, APOBEC2, APOBEC3C, APOBEC3F, APOBEC3G, APOBEC3H, CDA, DERA, DPYD, DPYS, ENPP4, ENTPD4, HPRT1, MAPDA, MLYCD, MTAP, NT5C, NT5C1A, NT5C3A,
NT5E, NT5M, NUDT18, NUDT7, NUDT9, PNP, PRTFDC1, TYMP, UPB1, UPP1, UPP2
